mucocutaneous leishmaniasis
Homo sapiens, Rat Genome Database disease ontology annotations

A leishmaniasis that involves a chronic inflammatory process involving the nasal, pharyngeal, and laryngeal mucosa, which can lead to extensive tissue destruction, caused by protozoan parasites belonging to the genus Leishmania. The infection is characterized by granulomatous lesion which can destroy upper respiratory tract mucosa.

Identifier: DOID:9155
Synonyms: cutaneous leishmaniasis, American; Mucocutaneous Leishmaniases; mucocutaneous leishmaniasis, American; New World cutaneous leishmaniasis
Parent terms: is a cutaneous leishmaniasis; is a upper respiratory tract disease
Evidence codes: EXP inferred from experiment; IAGP association of genotype and phenotype

Genes annotated directly (3):
- IFNG (interferon gamma): EXP from CTD PMID:7854095
- LTA (lymphotoxin alpha): IAGP PMID:7595196
- TNF (tumor necrosis factor): IAGP PMID:7595196
